# protein transport: increased

Organism: Saccharomyces cerevisiae S288C
Source: Saccharomyces Genome Database phenotype annotations

Delivery of proteins to specific locations.

Genes whose perturbation gives this phenotype (2):
- LDB19 (Ldb19p): overexpression, classical genetics, Mup1 traffics from the PM to endosomes on way to the vacuole in media lacking exogenous methionine,  PMID:31956026
- VPS34 (phosphatidylinositol 3-kinase VPS34): activation, classical genetics, increased VPS35-dependent retrograde transport with increased quantities of Atg27p in the Golgi, dec PMID:33237833
